Organism: Homo sapiens
Source: MSigDB 2026.2.Hs, BioCarta pathways

Members (20):
CAMK4, CCNB1, CD2, CD247, CD3D, CD3E, CD3G, CDK1, HSPA5, MAPK13, PRKACB, PRKACG, PRKAR1A, PRKAR1B, PRKAR2A, PRKAR2B, RB1CC1, STMN1, TSG101, UHMK1

Set: BIOCARTA_STATHMIN_PATHWAY
Stathmin and breast cancer resistance to antimicrotubule agents. Stathmin is a ubiquitous, cytosolic 19-kDa protein, which is phosphorylated on up to four sites in response to many regulatory signals within cells. Its molecular characterization indicates a functional organization including an N-terminal regulatory domain that bears the phosphorylation sites, linked to a putative alpha-helical binding domain predicted to participate in coiled-coil, protein-protein interactions. In addtion to the protein kinases that phospjhorylate Stathmin such as CaMK, MAPK, p34cdc2, PKA, a few other proteins have been suggested to interact with stathmin in vivo. One of them was identified as BiP, a member of the hsp70 heat-shock protein family. Another is a previously unidentified, putative serine/threonine kinase, KIS, which might be regulated by stathmin or, more likely, be part of the kinases controlling its phosphorylation state. Finally, two proteins, CC1 and CC2, predicted to form alpha-helices participating in coiled-coil interacting structures. It has been also suggest that the action of antimicrotubule drugs can be affected by stathmin in at least two ways: (a) altered drug binding; and (b) growth arrest at the G2 to M boundary. Mutant p53 breast cancers exhibiting high levels of stathmin may be resistant to antimicrotubule agents.
